Organism: Homo sapiens
Source: Harmonizome dataset PFOCR Pathway Figure Associations 2024
Set type: pathway
Association: protein-pathway associations extracted from figures in published literature
Measurement: association by literature curation

Genes (7):
TEC, TLR4, LBP, SYK, CD14, IL1B, CDC42

Gene list: PMC2697619__F5
Proposed signaling pathways by which the Tec kinases regulate JNK activation, actin polymerization, and cytokine expression in LPS-stimulated neutrophils (Pathway Figure Optical Character Recognition, )
Study: PMC2697619
Link: https://pfocr.wikipathways.org/figures/PMC2697619__F5.html
